Organism: Homo sapiens
Source: Harmonizome dataset GO Biological Process Annotations 2025
Set type: biological process
Association: gene-biological process associations from curated gene annotations
Measurement: association by literature curation

Genes (31):
BCL2, CD320, CD38, CD74, CD81, CHRNB2, CLCF1, EPHB2, FCRL3, GPR183, IL2, IL21, IL4, IL7, IRS2, MEF2C, NCKAP1L, NFATC2, PGAP1, PTPRC, S100A9, SASH3, TCF7L1, TFRC, TIRAP,
TLR9, TNFRSF13C, TNFRSF4, TNFSF13, TNFSF13B, VAV3

Set: positive regulation of B cell proliferation
Any process that activates or increases the rate or extent of B cell proliferation. (Gene Ontology, GO_0030890)
Link: http://amigo.geneontology.org/amigo/term/GO:0030890
